ZNF322P1
Homo sapiens, miEAA, miRTarBase mature

microRNAs (26):
hsa-miR-6735-5p hsa-miR-3679-5p hsa-miR-1258 hsa-miR-6879-5p hsa-miR-1296-5p hsa-miR-1185-5p hsa-miR-3935 hsa-miR-504-3p hsa-miR-573 hsa-miR-3198 hsa-miR-4632-5p hsa-miR-335-5p hsa-miR-4652-3p hsa-miR-376a-2-5p hsa-miR-4436b-3p hsa-miR-3605-5p hsa-miR-4795-5p hsa-miR-122-5p hsa-miR-7843-5p hsa-miR-1306-3p hsa-miR-4309 hsa-miR-3616-5p hsa-miR-4761-3p hsa-miR-2909 hsa-miR-4660
hsa-miR-4255
